Organism: Drosophila melanogaster
Source: Gene Ontology annotations
Aspect: molecular function
Evidence codes: IBA biological aspect of ancestor; IDA direct assay; IGI genetic interaction; IMP mutant phenotype

Genes annotated directly (8):
- iav (inactive): enables, IDA (part of detection of mechanical stimulus involved in sensory perception of sound; occurs in FBbt:00005222; occurs in plasma membrane) PMID:34848538
- nan (nanchung): enables, IDA (part of detection of mechanical stimulus involved in sensory perception of sound; occurs in FBbt:00005222; occurs in plasma membrane) PMID:34848538
- nompC (no mechanoreceptor potential C): enables, IDA (part of detection of mechanical stimulus; occurs in plasma membrane) PMID:34101577
- Piezo (piezo): enables, IBA
- ppk19 (pickpocket 19): enables, IDA (part of detection of mechanical stimulus involved in sensory perception of pain) PMID:36319833
- ppk30 (pickpocket 30): enables, IGI with ppk19 (part of detection of mechanical stimulus involved in sensory perception of pain) PMID:36319833
- Pzl (Piezo-like): enables, IBA
- Tmem63 (Transmembrane protein 63): enables, IDA PMID:30382938; IMP PMID:33657409

Further genes annotated to more specific terms (1):
brv1

GO term: mechanosensitive monoatomic cation channel activity
Enables the transmembrane transfer of a monoatomic cation by a channel that opens in response to a mechanical stress.
Identifier: GO:0140135
Synonyms: mechanically-gated cation channel activity
Parent terms: is a monoatomic cation channel activity; is a mechanosensitive monoatomic ion channel activity
Child terms with annotated genes: stretch-activated, monoatomic cation-selective, calcium channel activity (1)
